# phosphatidylinositol trisphosphate phosphatase activity

Organism: Drosophila melanogaster
Source: Gene Ontology annotations
Aspect: molecular function
Evidence codes: IBA biological aspect of ancestor

Catalysis of the reaction: phosphatidylinositol trisphosphate + H2O = phosphatidylinositol bisphosphate + phosphate.

Genes annotated directly (1):
- CG42271 (uncharacterized protein): enables, IBA

Further genes annotated to more specific terms (3):
- CG9784 (uncharacterized protein)
- Pten (Phosphatase and tensin homolog)
- CG6805 (uncharacterized protein)

Identifier: GO:0034594
Parent terms: is a phosphatidylinositol phosphate phosphatase activity
Child terms with annotated genes: phosphatidylinositol-3,4,5-trisphosphate 3-phosphatase activity (1); phosphatidylinositol-3,4,5-trisphosphate 5-phosphatase activity (2)
